focal hepatic necrosis
Mus musculus (genes given as human orthologs), Harmonizome dataset MPO Gene-Phenotype Associations

morphological changes resulting from one or more localized areas of pathological death of some or all liver tissue; usually due to irreversible damage (Mammalian Phenotype Ontology, MP_0001656)

Link: http://www.informatics.jax.org/searches/Phat.cgi?id=MP:0001656
Set type: phenotype
Association: gene-phenotype associations from phenotyping studies of knockout mice
Measurement: association by various assays depending on phenotype

Genes (11):
C3, C5AR2, FAS, FASLG, FGA, IGFBP1, NF1, NR1H4, PROC, SPTA1, TLR4
